Organism: Mus musculus
Source: miEAA, miRTarBase mature

microRNAs (3):
- mmu-miR-19b-3p
- mmu-miR-301b-3p
- mmu-miR-9-5p

microRNA set: Asxl3
